GO0021954 central nervous system neuron development
Mus musculus, miEAA, miRWalk GO mature

microRNAs (17):
mmu-miR-21a-5p, mmu-miR-301b-3p, mmu-miR-15a-5p, mmu-miR-758-3p, mmu-miR-124-3p, mmu-miR-19b-3p, mmu-miR-181a-5p, mmu-miR-324-3p, mmu-miR-9-5p, mmu-miR-7b-5p, mmu-miR-24-3p, mmu-miR-149-5p, mmu-miR-340-5p, mmu-miR-17-5p, mmu-mir-132, mmu-miR-132-3p, mmu-miR-223-3p
